# resistance to chemicals: decreased (desferrioxamine B)

Organism: Nakaseomyces glabratus CBS 138
Source: Candida Genome Database phenotype annotations

Genes whose perturbation gives this phenotype (1):
- VPH2 (Vph2p): null, haploid, classical genetics PMID:30673768

Parent terms: is a resistance to chemicals: decreased
